GO term: purine nucleotide import into lysosome
Species: Homo sapiens
Database: Gene Ontology annotations
Description: The directed import of purine nucleotide from the cytosol, across the lysosomal membrane, into the lysosome.
Identifier: GO:0141013
Parent terms: is a lysosomal transport; is a vacuolar transmembrane transport; is a purine-containing compound transmembrane transport
Aspect: biological process
Evidence codes: IEA electronic annotation; ISS sequence or structural similarity

Genes annotated directly (1):
- SLC17A9 (solute carrier family 17 member 9): involved in, ISS; IEA
